Set: Togaviridae disease
Species: Homo sapiens
Database: Enrichr library Rare Diseases GeneRIF Gene Lists
Set type: genes associated with a disease
Resource: https://www.ncbi.nlm.nih.gov/gene/about-generif

Genes (64):
- G3BP2 (G3BP stress granule assembly factor 2)
- RIGI (RNA sensor RIG-I)
- HLA-DQB1 (major histocompatibility complex, class II, DQ beta 1)
- HLA-DRB1 (major histocompatibility complex, class II, DR beta 1)
- C1QBP (complement C1q binding protein)
- IFITM3 (interferon induced transmembrane protein 3)
- IFITM1 (interferon induced transmembrane protein 1)
- SMG7 (SMG7 nonsense mediated mRNA decay factor)
- G3BP1 (G3BP stress granule assembly factor 1)
- IKBKB (inhibitor of nuclear factor kappa B kinase subunit beta)
- HRAS (HRas proto-oncogene, GTPase)
- IL2RB (interleukin 2 receptor subunit beta)
- TLR7 (toll like receptor 7)
- TNF (tumor necrosis factor)
- TNFRSF1B (TNF receptor superfamily member 1B)
- CCL5 (C-C motif chemokine ligand 5)
- CCL2 (C-C motif chemokine ligand 2)
- IFNB1 (interferon beta 1)
- IL12RB2 (interleukin 12 receptor subunit beta 2)
- ATP2C1 (ATPase secretory pathway Ca2+ transporting 1)
- IL2RA (interleukin 2 receptor subunit alpha)
- IRGM (immunity related GTPase M)
- ZC3HAV1 (zinc finger CCCH-type containing, antiviral 1)
- ERN1 (endoplasmic reticulum to nucleus signaling 1)
- IFNAR2 (interferon alpha and beta receptor subunit 2)
- HLA-DPB1 (major histocompatibility complex, class II, DP beta 1)
- OAS1 (2'-5'-oligoadenylate synthetase 1)
- IFIH1 (interferon induced with helicase C domain 1)
- TNFRSF1A (TNF receptor superfamily member 1A)
- IL10RB (interleukin 10 receptor subunit beta)
- RSAD2 (radical S-adenosyl methionine domain containing 2)
- PLA2G4A (phospholipase A2 group IVA)
- BDKRB2 (bradykinin receptor B2)
- IFNG (interferon gamma)
- TLR3 (toll like receptor 3)
- PARP1 (poly(ADP-ribose) polymerase 1)
- RNASEL (ribonuclease L)
- SMG5 (SMG5 nonsense mediated mRNA decay factor)
- IL12B (interleukin 12B)
- ELAVL1 (ELAV like RNA binding protein 1)
- IL1RN (interleukin 1 receptor antagonist)
- TLR8 (toll like receptor 8)
- IL1B (interleukin 1 beta)
- TRIM14 (tripartite motif containing 14)
- NF1 (neurofibromin 1)
- BAD (BCL2 associated agonist of cell death)
- MIF (macrophage migration inhibitory factor)
- TSPAN9 (tetraspanin 9)
- ISG15 (ISG15 ubiquitin like modifier)
- IL6 (interleukin 6)
- IFITM2 (interferon induced transmembrane protein 2)
- IL10 (interleukin 10)
- TRIM25 (tripartite motif containing 25)
- ATP1B1 (ATPase Na+/K+ transporting subunit beta 1)
- OAS3 (2'-5'-oligoadenylate synthetase 3)
- PTX3 (pentraxin 3)
- MTOR (mechanistic target of rapamycin kinase)
- UPF1 (UPF1 RNA helicase and ATPase)
- IL18R1 (interleukin 18 receptor 1)
- IL4R (interleukin 4 receptor)
- SNX5 (sorting nexin 5)
- CD209 (CD209 molecule)
- HSP90AA1 (heat shock protein 90 alpha family class A member 1)
- IRF3 (interferon regulatory factor 3)
